Organism: Mus musculus
Source: miEAA, GO Annotations indirect mature

microRNAs (4):
mmu-miR-129-5p mmu-miR-15a-5p mmu-miR-136-5p mmu-miR-5101

microRNA set: RNA polymerase II C-terminal domain binding (GO:0099122)
